microRNA set: postsynaptic membrane assembly (GO:0097104)
Species: Homo sapiens
Database: miEAA, GO Annotations indirect mature

microRNAs (151):
hsa-miR-223-5p, hsa-miR-8066, hsa-miR-6718-5p, hsa-miR-7114-5p, hsa-miR-4446-3p, hsa-miR-200b-3p, hsa-miR-5703, hsa-miR-1248, hsa-miR-548bb-3p, hsa-miR-4723-5p, hsa-miR-6848-3p, hsa-miR-376c-5p, hsa-miR-6127, hsa-miR-1249-5p, hsa-miR-765, hsa-miR-26b-5p, hsa-miR-4797-5p, hsa-miR-7110-3p, hsa-miR-6833-3p, hsa-miR-2681-3p, hsa-miR-7-2-3p, hsa-miR-6890-5p, hsa-miR-335-5p, hsa-miR-5088-5p, hsa-miR-3154,
hsa-miR-511-3p, hsa-miR-7855-5p, hsa-miR-525-5p, hsa-miR-6809-3p, hsa-miR-153-5p, hsa-miR-3180-5p, hsa-miR-5187-3p, hsa-miR-501-3p, hsa-miR-124-3p, hsa-miR-1238-3p, hsa-miR-1243, hsa-miR-132-5p, hsa-miR-574-5p, hsa-miR-8085, hsa-miR-6133, hsa-miR-7111-5p, hsa-miR-4753-3p, hsa-miR-197-3p, hsa-miR-6083, hsa-miR-6770-5p, hsa-miR-6825-5p, hsa-miR-6858-5p, hsa-miR-7113-5p, hsa-miR-3179, hsa-miR-190a-3p,
hsa-miR-3691-5p, hsa-miR-5189-5p, hsa-miR-550b-3p, hsa-miR-5003-3p, hsa-miR-4685-5p, hsa-miR-23c, hsa-miR-196a-5p, hsa-miR-4768-5p, hsa-miR-4434, hsa-miR-4784, hsa-miR-4689, hsa-miR-6504-3p, hsa-miR-6873-3p, hsa-miR-670-3p, hsa-miR-148b-3p, hsa-miR-4320, hsa-miR-6758-3p, hsa-miR-1324, hsa-miR-1237-3p, hsa-miR-6843-3p, hsa-miR-6134, hsa-miR-7106-5p, hsa-miR-6130, hsa-miR-122-5p, hsa-miR-498-5p,
hsa-miR-129-1-3p, hsa-miR-5011-3p, hsa-miR-6870-5p, hsa-miR-4516, hsa-miR-3689d, hsa-miR-616-5p, hsa-miR-4752, hsa-miR-6743-5p, hsa-miR-6507-5p, hsa-miR-6867-5p, hsa-miR-548as-3p, hsa-miR-6817-3p, hsa-miR-4728-5p, hsa-miR-1251-3p, hsa-miR-378a-3p, hsa-miR-4688, hsa-miR-5698, hsa-miR-1250-3p, hsa-miR-520a-5p, hsa-miR-4666b, hsa-miR-7704, hsa-miR-129-2-3p, hsa-miR-6794-5p, hsa-miR-6851-5p, hsa-miR-3158-3p,
hsa-miR-6785-5p, hsa-miR-548h-3p, hsa-miR-6883-5p, hsa-miR-3913-3p, hsa-miR-6886-3p, hsa-miR-130b-5p, hsa-miR-23b-3p, hsa-miR-7-1-3p, hsa-miR-6797-5p, hsa-miR-5580-3p, hsa-miR-1277-5p, hsa-miR-16-5p, hsa-miR-130a-5p, hsa-miR-4705, hsa-miR-502-3p, hsa-miR-4716-3p, hsa-miR-615-5p, hsa-miR-376b-5p, hsa-miR-200c-3p, hsa-miR-203b-5p, hsa-miR-4710, hsa-miR-1537-5p, hsa-miR-4711-3p, hsa-miR-5011-5p, hsa-miR-429,
hsa-miR-149-3p, hsa-miR-3654, hsa-miR-8056, hsa-miR-548d-3p, hsa-miR-942-5p, hsa-miR-382-3p, hsa-miR-6128, hsa-miR-302a-5p, hsa-miR-23a-3p, hsa-miR-6837-5p, hsa-miR-548ac, hsa-miR-6818-5p, hsa-miR-6798-5p, hsa-miR-6731-5p, hsa-miR-4510, hsa-miR-6760-5p, hsa-miR-6129, hsa-miR-548z, hsa-miR-6501-3p, hsa-miR-139-3p, hsa-miR-3150b-3p, hsa-miR-6831-3p, hsa-miR-15b-3p, hsa-miR-627-3p, hsa-miR-31-3p,
hsa-miR-323a-3p
